Organism: Xenopus tropicalis
Source: Alliance of Genome Resources disease annotations
Evidence codes: IEA electronic annotation

Associated genes (1):
- hnf1a (HNF1 homeobox A): implicated via orthology, IEA based on HNF1A (Hsa)

Disease: type 1 diabetes mellitus 20
A type 1 diabetes mellitus that has material basis in mutation of the HNF1A gene on chromosome 12q24.31.
Identifier: DOID:0110757
Synonyms: IDDM20; insulin-dependent diabetes mellitus 20; T1D20
Parent terms: is a type 1 diabetes mellitus
